# presumptive female accessory gland

Organism: Drosophila melanogaster
Source: Alliance of Genome Resources curated wild-type expression

Anlage of the female accessory gland. Unlike most other precursors of the female genitalia, it is part of the male genital primordium (Keisman et al., 2001).

Genes expressed here (1):
- lz (lozenge): (pupal stage P6, in situ reporter) PMID:21343364; (pharate adult stage P9, in situ reporter) PMID:21343364; 2 more

Identifier: FBbt:00110687
Synonyms: presumptive parovarium
Parent terms: is a anlage; part of male genital primordium (female)
